cell-cell junction assembly (GO:0007043)
Caenorhabditis elegans, WormEnrichr library GO Biological Process GeneRIF Predicted zscore

Set type: genes predicted for the term from their co-expression with genes already linked to it

Genes (200):
lin-17, dep-1, ptp-1, unc-70, bug-1, Y67D8C.9, toe-4, ddr-2, arrd-4, K09F5.6, jnk-1, ncam-1, sdn-1, shn-1, max-1, mig-38, Y73F8A.5, zfh-2, elks-1, mab-20, cdh-3, eri-12, gap-2, slo-1, F54C8.6,
F46H5.4, F14B4.1, rpm-1, coh-1, ttyh-1, vab-15, R09E10.5, aat-3, cfi-1, apa-2, col-76, cpna-5, sad-1, sup-26, ctbp-1, alg-1, magi-1, rrc-1, set-19, dex-1, C35E7.4, C06B8.7, tol-1, spc-1, crb-1,
hlb-1, cdh-1, set-16, unc-86, cam-1, egl-19, F07A5.4, Y54G2A.26, cbp-1, gei-4, D2005.6, ptrn-1, dgk-1, ajm-1, zfp-1, tag-278, atgp-1, rsf-1, syd-1, tln-1, jac-1, atf-2, sup-37, F10G8.8, grdn-1,
syd-9, dlg-1, che-2, lrch-1, let-526, cdh-4, ncx-3, sma-1, che-3, syg-2, cdh-9, unc-33, fmil-1, syg-1, F52G3.1, unc-41, unc-53, agr-1, src-1, unc-51, egl-46, chd-7, rhgf-2, unc-79, attf-4,
clec-78, F26F12.3, vab-3, F47G4.4, toca-1, anoh-2, lin-59, F53B3.5, H11E01.3, ephx-1, myrf-2, dpy-21, rig-1, unc-6, nrx-1, B0198.3, ten-1, lgl-1, chd-3, dys-1, zag-1, sax-3, ddr-1, wdfy-3, gei-8,
lron-11, snf-1, mig-10, cutl-26, ldb-1, madd-2, vab-1, ceh-6, Y39G10AR.11, gogo-1, daf-19, jmjd-3.1, Y75B8A.6, ZK287.1, aex-3, kpc-1, lad-2, F25F8.1, daf-3, ebax-1, ptp-3, miz-1, mapk-15, F10E7.9, efn-4,
Y64G10A.7, igcm-1, mig-15, lin-14, hst-3.2, igcm-2, zoo-1, col-121, Y43F8C.3, nab-1, pqn-65, W03G11.4, chts-1, nlr-1, F28E10.1, egl-30, rga-2, unc-44, fln-2, C14A11.2, F53B3.3, ttx-1, scd-1, T28D6.4, B0228.6,
dip-2, gpb-1, ptr-25, sma-9, lrk-1, C29H12.6, plx-2, fmi-1, rga-9, ptrg-1, unc-2, ifa-3, cls-3, unc-73, dpy-17, unc-5, nsy-1, R03H10.2, syd-2, hbl-1, klc-2, ceh-44, exc-7, igcm-3, osg-1
